positive regulation of mitotic sister chromatid separation
Candida dubliniensis CD36, Gene Ontology annotations

Any process that activates or increases the frequency, rate or extent of mitotic sister chromatid separation.

Identifier: GO:1901970
Synonyms: activation of mitotic sister chromatid resolution; activation of sister chromatid separation during mitosis; positive regulation of mitotic sister chromatid resolution; positive regulation of sister chromatid separation during mitosis; up regulation of mitotic sister chromatid resolution; up regulation of mitotic sister chromatid separation
Parent terms: is a regulation of mitotic sister chromatid separation; is a positive regulation of chromosome separation
Regulates: positively regulates mitotic sister chromatid separation
Child terms with annotated genes: positive regulation of mitotic metaphase/anaphase transition (7); positive regulation of mitotic sister chromatid arm separation (1)
Aspect: biological process
Evidence codes: IEA electronic annotation

Genes annotated directly (2):
- CD36_45000 (anaphase promoting complex subunit): acts upstream of or within, IEA
- SDS22 (type 1 protein phosphatase-activating protein): acts upstream of or within, IEA

Further genes annotated to more specific terms (7):
- UBC4 (E2 ubiquitin-conjugating protein)
- CDC5 (polo kinase)
- GLC7 (type 1 serine/threonine-protein phosphatase catalytic subunit)
- IPL1 (aurora kinase)
- RTS1 (protein phosphatase 2A regulatory subunit)
- CDC28 (cyclin-dependent serine/threonine-protein kinase)
- CD36_60210 (ubiquitin-conjugating protein)
